# GO0033169 histone h3 k9 demethylation

Organism: Mus musculus
Source: miEAA, miRWalk GO mature

microRNAs (4):
- mmu-miR-7b-5p
- mmu-miR-425-5p
- mmu-miR-136-5p
- mmu-miR-24-3p
